PMC10149954__F2
Homo sapiens, Harmonizome dataset PFOCR Pathway Figure Associations 2024

Receptors that bind to PEDF and their therapeutic roles in retinal diseases (Pathway Figure Optical Character Recognition, )

Study: PMC10149954
Link: https://pfocr.wikipathways.org/figures/PMC10149954__F2.html
Set type: pathway
Association: protein-pathway associations extracted from figures in published literature
Measurement: association by literature curation

Genes (10):
APC BMP4 CTNNB1 GSK3B LRP5 LRP6 MMP2 MMP7 MMP9 TNF
